PRDM10 (PR/SET domain 10)
Homo sapiens, ChEA3 tissue library, muscle

Content: genes co-expressed with the factor in samples of this tissue

Co-expressed genes (300):
STAG3, FHIP1A, DENND2C, CECR2, KIAA1217, CH17-472G23.4, COL4A3, ZXDC, UBAP1L, LARP4B, CXCR6, USP6, STAG3L5P, RORA, PER2, MYPN, GPATCH8, RBM33, USP24, DAPK2, ECPAS, TSC1, FOXJ3, PCNT, KIF1B,
LIMCH1, RYR1, HIVEP2, SOX6, GIGYF2, OTUD7B, ADCY2, RALGAPA2, AVIL, TP63, CLASP1, TACC2, ZCCHC2, CLIP1, KPNA4, ZBTB16, MTMR3, DDI2, MTMR10, ATP1A2, SLC36A2, STAG3L3, MYOM2, ABCA5, SLC7A2,
UNC13B, AFF1, ANKRD39, ESR1, PDE7A, MED14, CACNA1S, RC3H1, ITGAD, NRF1, RCOR3, LRRC30, VWA8, LRRC37A2, CPEB3, THRB, UBN2, SIX4, SLC16A10, SCN4A, MBNL1, BICRAL, HSPBAP1, LRRC66, TXLNB,
SMYD4, ZFYVE9, EYA4, EGF, PER3, RBFOX1, CLTCL1, CMYA5, DCAF1, NEU3, PYGO1, NEB, USP25, BCL6, SMARCA2, KLHL33, FBXO34, PDE4DIP, MSL2, SPTB, TNRC6C, CLK4, CENATAC, ITIH6, ZFYVE26,
FBXW7, USP54, CEP85, USP13, BEST3, SOS2, PATJ, HECTD1, EZH1, KMT2C, TMCC1, PLA2G4C, USF3, DNAJC16, SVIL, CEP68, TBC1D4, UBR3, RFX7, RIF1, DTNA, ASB15, NR1D2, REV1, CLCN1,
LMOD3, C10orf71, PFKFB1, ZC3H6, SSH2, RHOBTB1, MAP4, PVRIG, CASTOR3P, SAR1B, LRRC2, GPHN, STAG3L2, SPPL2A, SECISBP2, RAD52, PDLIM3, NR3C2, ART3, NRAP, FILIP1L, NRDE2, SFMBT1, ATG14, CIPC,
DNHD1, PPM1A, MFSD1P1, UBE3A, TMPRSS5, ZZEF1, MLYCD, GPD2, SETBP1, TMEM131, CDK5RAP2, VPS13D, TUT4, GCFC2, PLCD4, SNX27, B3GALNT2, FXR1, OBSCN, EEF2K, RP11-46I8.4, PCBD2, HDAC4, KLHL31, INO80,
MED13L, RNF144B, EPHB1, WDR7, SLC49A4, KPNA1, ATOSA, CCDC17, MLIP, ZNF41, RPS6KA3, GANC, NEK10, MASP2, SLC8A3, ZBTB44, PPIP5K1, CNOT4, PADI2, FYCO1, PDE4D, MTUS1, PALMD, USO1, CUL4A,
TRDN, PRDM15, DYRK1A, MDN1, GHR, SESN1, JPH1, FEM1A, PRKAA2, ECHDC2, AC013461.1, NRDC, ZNF236, CEP350, TNKS2, CLASP2, EGLN1, C1orf21, SLC13A4, KDM7A, AMPD1, ANO5, KIF16B, STRN3, KBTBD12,
PTPN3, KRT42P, ASH1L, RMND5A, KALRN, ADRB2, CES3, DEPTOR, GPBP1L1, SNRPGP4, UBR2, CACUL1, BRD10, MIA2, SPDYE16, INO80D, TBX15, USP31, PPP2R3A, ABCC5, FBXO40, PHF20, SPATA31G1, MYBPC1, NOS1,
ZBTB40, FAM185A, FAM184B, NAA16, ZBTB43, FOXN3, YTHDC2, KANSL3, ARID1B, GTF2IRD2B, AKAP9, HOMER2, ELK4, RASGRP3, MARK3, DIAPH2, TSPYL6, SATB1, MYOT, CTB-50L17.14, IKBKB, PIK3CB, ASB8, TATDN2P3, ZNF423,
PSME4, SMAD4, PPARA, AMY2B, IKZF2, GRIP2, PLCL2, TRIM54, CDKAL1, CARD8, ZYG11B, ABHD1, BCL2, ADAM20, GOLGA4, ZXDA, NHLRC2, CLCN4, EXOC8, CNNM3, APPL1, ACOX1, LONRF2, PRKCQ, RP11-213G2.3
